Sorex trowbridgii: curated Gene Ontology annotations
Source: UniProt-GOA
Evidence codes: ISS sequence or structural similarity

mitochondrial inner membrane (cellular component, GO:0005743)
- MT-CYB (Cytochrome b): located in, ISS
